Gene list: JHH-7
Species: Homo sapiens
Database: Harmonizome dataset Sanger Dependency Map Cancer Cell Line Proteomics
Description: cell line derived from Hepatocellular Carcinoma Tumour (Cell Model Passports, SIDM00614)
Link: https://cellmodelpassports.sanger.ac.uk/passports/SIDM00614
Set type: cell line
Association: gene-cell line associations by differential expression of genes across cell lines
Measurement: protein expression by mass spectrometry

Higher abundance (98):
ALDH3A2, CCDC90B, HEATR3, BCAM, SLC12A2, DHX29, RPS6KA3, ADD1, ZNHIT3, PPFIA1, PLEKHG4, GCA, PRC1, SUPT6H, FBXL19, GOLIM4, PC, MAP2K3, ACSL4, MAPK1, REPS1, DTX4, RDX, VTA1, ZBTB48,
IDH1, AHNAK2, ALKBH5, FADD, POLDIP3, ARHGEF34P, ADD3, PPP2R5C, CPD, CPT1A, OTULIN, FGB, UGDH, PPP6R3, ARID3A, PYGM, TRABD, IGF2BP1, MTF2, BOD1L1, SHMT1, SPAG5, PRPSAP2, TTC38, IWS1,
SPTBN1, SNRPA1, SDHAF2, UTP20, CDCA2, ANXA4, TRIP4, TST, PRKAG1, TACC1, USP39, ADGRG6, GLMN, NYAP1, CDCA8, HSDL2, ALDH18A1, LOC642515, STX7, PRKAA1, C20orf204, HEBP2, CTTN, RHOB, DUSP9,
TCTN3, TMEM11, MAN1A1, DPP4, MLST8, MPST, GOLM1, RSRC1, KDM1B, ANAPC7, HAUS1, LTV1, EEA1, PPIL4, AKAP10, SLC39A14, LARP4, LIN28B, RIN1, IRS4, MIA2, CENPV, AURKB

Lower abundance (97):
ORC1, GSTP1, ARHGAP23, SEC31B, MED1, SPP2, CNOT11, MEMO1, RABEPK, SF3B5, ARL15, HLA-B, ZC3H8, ENDOD1, SLC38A10, PAH, PI4KA, STAG1, RMDN1, H1-1, LTN1, UBFD1, BASP1, WDR37, UCHL5,
YBEY, POMP, TRMT1L, CDH1, NEK7, ERRFI1, MBOAT7, B4GAT1, NTPCR, MBD1, TMX3, GLA, HPGD, STX4, TFCP2, TP53, ATL3, NOTCH2, CTSZ, CPNE8, GATAD1, AHR, RHOG, DDX31, SIDT1,
ACAP1, RRAD, TP63, NEMF, TUBAL3, SMG1, HAUS3, DNAJC13, ZFC3H1, LDAH, BROX, NFXL1, ITPK1, C1orf226, PPP3CA, SETDB1, SLC27A2, CTSS, KRT7, LOC105371061, TBC1D9B, TRBV7-1, SPINT2, SLIT1, F5,
ATP6V1F, DNASE2, UNG, PPP1R18, LPCAT2, NEK9, BPGM, AP3S2, GSN, WWP2, TMEM106B, TGFB1I1, SCAMP4, S100A6, ADAM1A, ATXN3, DIMT1, EIF1AD, L3MBTL3, LOC105369971, VPS13A, COX6A1
